GO term: sensory neuron axon guidance
Species: Sus scrofa
Database: Gene Ontology annotations
Description: The process in which the migration of an axon growth cone of a sensory neuron is directed to a specific target site in response to a combination of attractive and repulsive cues. A sensory neuron is an afferent neuron conveying sensory impulses.
Identifier: GO:0097374
Parent terms: is a axon guidance
Aspect: biological process
Evidence codes: IEA electronic annotation

Genes annotated directly (2):
- NRP1 (neuropilin 1): involved in, IEA
- NRP2 (neuropilin 2): involved in, IEA
